# negative regulation of membrane tubulation

Organism: Homo sapiens
Source: Gene Ontology annotations
Aspect: biological process
Evidence codes: IDA direct assay

Any process that stops, prevents or reduces the frequency, rate or extent of membrane tubulation.

Genes annotated directly (2):
- DNM2 (dynamin 2): involved in, IDA PMID:18388313
- WASL (WASP like actin nucleation promoting factor): involved in, IDA PMID:18388313

Identifier: GO:1903526
Synonyms: down regulation of membrane tubulation; down regulation of plasma membrane tubulation; down-regulation of membrane tubulation; down-regulation of plasma membrane tubulation; downregulation of membrane tubulation; downregulation of plasma membrane tubulation
Parent terms: is a negative regulation of cellular component organization; is a regulation of membrane tubulation
Regulates: negatively regulates plasma membrane tubulation
